Hesx1 (homeobox gene expressed in ES cells)
Mus musculus, RegNetwork

Targets (6):
Dnmt1, Lonp2, Safb, Srfbp1, Tle3, Zfp592
